# regulation of cardiac muscle cell proliferation

Organism: Homo sapiens
Source: miEAA, miRPathDB GO Biological process mature

microRNAs (37):
hsa-miR-582-5p hsa-miR-130a-3p hsa-miR-429 hsa-miR-152-3p hsa-miR-15a-5p hsa-miR-25-3p hsa-miR-101-3p hsa-miR-668-3p hsa-miR-6838-5p hsa-miR-199a-5p hsa-miR-92b-3p hsa-miR-15b-5p hsa-miR-200b-3p hsa-miR-26a-5p hsa-miR-196b-5p hsa-miR-200a-3p hsa-miR-181c-5p hsa-miR-497-5p hsa-miR-200c-3p hsa-miR-135b-5p hsa-miR-204-5p hsa-miR-205-5p hsa-miR-499a-3p hsa-miR-141-3p hsa-miR-133b
hsa-miR-199a-3p hsa-miR-144-3p hsa-miR-34c-5p hsa-miR-128-3p hsa-miR-363-3p hsa-miR-19a-3p hsa-miR-140-5p hsa-miR-424-5p hsa-miR-214-3p hsa-miR-195-5p hsa-miR-495-3p hsa-miR-181a-5p
